Organism: Homo sapiens
Source: Harmonizome dataset Biocarta Pathways
Set type: pathway
Association: protein-pathway associations from curated pathways
Measurement: association by literature curation

Genes (11):
- CASP3 (caspase 3)
- CASP7 (caspase 7)
- DFFA (DNA fragmentation factor subunit alpha)
- DFFB (DNA fragmentation factor subunit beta)
- ENDOG (endonuclease G)
- GZMB (granzyme B)
- H1-0 (H1.0 linker histone)
- H1-10 (H1.10 linker histone)
- H1-8 (H1.8 linker histone)
- HMGB1 (high mobility group box 1)
- HMGB2 (high mobility group box 2)

Gene list: apoptotic dna-fragmentation and tissue homeostasis
